ASCL1 (achaete-scute family bHLH transcription factor 1)
Homo sapiens, TransmiR v3, ChIP-seq

Level 1: binding at a predicted promoter (540):
hsa-mir-4526, hsa-mir-181c, hsa-mir-6071, hsa-mir-338, hsa-mir-3913-1, hsa-mir-3166, hsa-mir-5699, hsa-mir-651, hsa-mir-3714, hsa-mir-5680, hsa-mir-7973-1, hsa-mir-4505, hsa-mir-571, hsa-mir-5700, hsa-mir-3911, hsa-mir-4767, hsa-mir-9900, hsa-mir-7845, hsa-mir-6887, hsa-mir-4322, hsa-mir-9-2, hsa-mir-6875, hsa-mir-4325, hsa-mir-11401, hsa-mir-6843,
hsa-mir-6730, hsa-mir-6077, hsa-mir-4307, hsa-mir-3145, hsa-mir-1302-1, hsa-mir-4260, hsa-mir-27a, hsa-mir-4316, hsa-mir-4683, hsa-mir-4778, hsa-mir-8065, hsa-mir-4296, hsa-mir-4737, hsa-mir-6785, hsa-mir-3925, hsa-mir-8063, hsa-mir-4508, hsa-mir-9851, hsa-mir-342, hsa-mir-4537, hsa-mir-4796, hsa-mir-4513, hsa-mir-3191, hsa-mir-8053, hsa-mir-19a,
hsa-mir-942, hsa-mir-508, hsa-mir-6722, hsa-mir-6833, hsa-mir-1285-2, hsa-mir-549a, hsa-mir-548f-5, hsa-mir-7854, hsa-mir-5190, hsa-mir-195, hsa-mir-615, hsa-mir-6724-1, hsa-mir-3198-1, hsa-mir-5188, hsa-mir-1587, hsa-mir-1205, hsa-mir-769, hsa-mir-3688-2, hsa-mir-3185, hsa-mir-4436a, hsa-mir-1302-3, hsa-mir-4258, hsa-mir-12119, hsa-mir-4717, hsa-mir-4783,
hsa-mir-657, hsa-mir-4649, hsa-mir-3661, hsa-mir-596, hsa-mir-5002, hsa-mir-6860, hsa-mir-4478, hsa-mir-3915, hsa-mir-6072, hsa-mir-6787, hsa-mir-4477b, hsa-mir-568, hsa-mir-4472-1, hsa-mir-548w, hsa-mir-4726, hsa-mir-4691, hsa-mir-1324, hsa-mir-92a-1, hsa-mir-4793, hsa-mir-497, hsa-mir-4418, hsa-mir-4521, hsa-mir-129-2, hsa-mir-12118, hsa-mir-5703,
hsa-mir-510, hsa-mir-6731, hsa-mir-103b-2, hsa-mir-3150b, hsa-mir-8070, hsa-mir-3180-1, hsa-mir-214, hsa-mir-6813, hsa-mir-924, hsa-mir-1302-10, hsa-mir-8078, hsa-mir-606, hsa-mir-6511a-2, hsa-mir-208a, hsa-mir-6796, hsa-mir-5690, hsa-mir-181d, hsa-mir-6795, hsa-mir-3179-2, hsa-mir-4780, hsa-mir-563, hsa-mir-6127, hsa-mir-629, hsa-mir-219b, hsa-mir-3131,
hsa-mir-4794, hsa-mir-649, hsa-mir-12132, hsa-mir-320b-1, hsa-mir-431, hsa-mir-10396b, hsa-mir-3929, hsa-mir-4665, hsa-mir-6504, hsa-mir-204, hsa-mir-618, hsa-mir-3180-2, hsa-mir-663a, hsa-mir-4760, hsa-mir-23a, hsa-mir-4270, hsa-mir-199b, hsa-mir-5685, hsa-mir-4297, hsa-mir-6724-4, hsa-mir-6089-1, hsa-mir-4684, hsa-mir-587, hsa-mir-1228, hsa-mir-602,
hsa-mir-548t, hsa-mir-3190, hsa-mir-4529, hsa-mir-126, hsa-mir-219a-1, hsa-mir-432, hsa-mir-4696, hsa-mir-7154, hsa-mir-192, hsa-mir-3649, hsa-mir-4697, hsa-mir-133a-1, hsa-mir-4538, hsa-mir-6716, hsa-mir-3667, hsa-mir-617, hsa-mir-6129, hsa-mir-548ad, hsa-mir-718, hsa-mir-4705, hsa-mir-5707, hsa-mir-1260a, hsa-mir-6765, hsa-mir-151b, hsa-mir-10397,
hsa-mir-100, hsa-mir-301b, hsa-mir-5787, hsa-mir-6891, hsa-mir-1286, hsa-mir-5681a, hsa-mir-661, hsa-mir-4463, hsa-mir-3612, hsa-mir-4464, hsa-mir-548h-4, hsa-mir-670, hsa-mir-548h-2, hsa-mir-876, hsa-mir-4488, hsa-mir-4706, hsa-mir-5692c-2, hsa-mir-3907, hsa-mir-4507, hsa-mir-190a, hsa-mir-384, hsa-mir-146b, hsa-mir-3670-2, hsa-mir-4462, hsa-mir-4713,
hsa-mir-12127, hsa-mir-12136, hsa-mir-10526, hsa-mir-5708, hsa-mir-133b, hsa-mir-203b, hsa-mir-12135, hsa-mir-548ak, hsa-mir-4301, hsa-mir-3648-1, hsa-mir-181a-2, hsa-mir-4634, hsa-mir-9899, hsa-mir-4455, hsa-mir-7848, hsa-mir-3650, hsa-mir-4530, hsa-mir-646, hsa-mir-3678, hsa-mir-378d-1, hsa-mir-3918, hsa-mir-4466, hsa-mir-6859-2, hsa-mir-7151, hsa-mir-5186,
hsa-mir-3664, hsa-mir-1538, hsa-mir-136, hsa-mir-4299, hsa-mir-2116, hsa-mir-6745, hsa-mir-4638, hsa-mir-9898, hsa-mir-4506, hsa-mir-12114, hsa-mir-1267, hsa-mir-3134, hsa-mir-9718, hsa-mir-6764, hsa-mir-1184-2, hsa-mir-1471, hsa-mir-4496, hsa-mir-6737, hsa-mir-1257, hsa-mir-8079, hsa-mir-944, hsa-mir-185, hsa-mir-124-2, hsa-mir-11181, hsa-mir-199a-2,
hsa-mir-548v, hsa-mir-1-2, hsa-mir-4442, hsa-let-7f-2, hsa-mir-6841, hsa-mir-8083, hsa-mir-4514, hsa-mir-1206, hsa-mir-5702, hsa-mir-3074, hsa-mir-3648-2, hsa-mir-7850, hsa-mir-4757, hsa-mir-6886, hsa-mir-4743, hsa-mir-3186, hsa-mir-4516, hsa-mir-548aq, hsa-mir-208b, hsa-mir-873, hsa-mir-10394, hsa-mir-3180-5, hsa-mir-6090, hsa-mir-5696, hsa-mir-3919,
hsa-mir-18a, hsa-mir-142, hsa-mir-127, hsa-mir-6798, hsa-mir-3143, hsa-mir-548h-5, hsa-mir-4445, hsa-mir-6131, hsa-mir-6080, hsa-mir-10392, hsa-mir-6757, hsa-mir-9-1, hsa-mir-4489, hsa-mir-320c-1, hsa-mir-5693, hsa-mir-130b, hsa-mir-3679, hsa-mir-759, hsa-mir-572, hsa-mir-10395, hsa-mir-575, hsa-mir-548d-2, hsa-mir-5093, hsa-mir-6835, hsa-mir-10523,
hsa-mir-6770-2, hsa-mir-6756, hsa-mir-598, hsa-mir-4269, hsa-mir-1302-2, hsa-mir-1843, hsa-mir-6821, hsa-mir-24-2, hsa-mir-21, hsa-mir-1225, hsa-mir-1202, hsa-mir-9903, hsa-mir-19b-1, hsa-mir-4692, hsa-mir-6782, hsa-mir-5583-2, hsa-mir-548au, hsa-mir-12124, hsa-mir-4278, hsa-mir-2114, hsa-mir-4739, hsa-mir-4314, hsa-mir-5584, hsa-mir-320e, hsa-mir-3529,
hsa-mir-3117, hsa-mir-8071-1, hsa-mir-4492, hsa-mir-3154, hsa-mir-124-3, hsa-mir-2682, hsa-mir-34a, hsa-mir-4636, hsa-mir-1827, hsa-mir-10396a, hsa-mir-6805, hsa-mir-4667, hsa-mir-7112, hsa-mir-10393, hsa-mir-6859-4, hsa-mir-3670-3, hsa-mir-3188, hsa-mir-130a, hsa-mir-4283-1, hsa-mir-6736, hsa-mir-650, hsa-mir-548am, hsa-mir-5692a-2, hsa-mir-3622a, hsa-mir-10522,
hsa-mir-663b, hsa-mir-1302-9, hsa-mir-181b-2, hsa-mir-5681b, hsa-mir-7113, hsa-mir-12128, hsa-mir-3147, hsa-mir-12115, hsa-mir-12126, hsa-mir-4536-2, hsa-mir-33b, hsa-mir-7159, hsa-mir-3665, hsa-mir-7155, hsa-mir-639, hsa-mir-4501, hsa-mir-150, hsa-mir-653, hsa-mir-4722, hsa-mir-12122, hsa-mir-489, hsa-mir-760, hsa-mir-1287, hsa-mir-4539, hsa-mir-6529,
hsa-mir-1288, hsa-mir-12125, hsa-mir-325, hsa-mir-584, hsa-mir-4477a, hsa-mir-6883, hsa-mir-10401, hsa-mir-4465, hsa-mir-4267, hsa-mir-4531, hsa-mir-1301, hsa-mir-12133, hsa-mir-194-2, hsa-mir-4648, hsa-mir-8089, hsa-mir-20a, hsa-mir-4734, hsa-mir-128-2, hsa-mir-6511a-4, hsa-mir-7846, hsa-mir-4309, hsa-mir-1302-8, hsa-mir-6760, hsa-mir-3686, hsa-mir-4735,
hsa-mir-1184-3, hsa-mir-6501, hsa-mir-616, hsa-mir-3975, hsa-mir-10398, hsa-mir-124-1, hsa-mir-4759, hsa-mir-1469, hsa-mir-12121, hsa-mir-6083, hsa-mir-1303, hsa-mir-1976, hsa-mir-6784, hsa-mir-5684, hsa-mir-645, hsa-mir-4746, hsa-mir-613, hsa-mir-3927, hsa-mir-5571, hsa-mir-548g, hsa-mir-5189, hsa-mir-8071-2, hsa-mir-711, hsa-mir-3118-2, hsa-mir-483,
hsa-mir-17, hsa-mir-5087, hsa-mir-92b, hsa-mir-1234, hsa-mir-7847, hsa-mir-6744, hsa-mir-3670-1, hsa-mir-199a-1, hsa-mir-6726, hsa-mir-4294, hsa-mir-1184-1, hsa-mir-642a, hsa-mir-9986, hsa-mir-4678, hsa-mir-3926-1, hsa-mir-6815, hsa-mir-4674, hsa-mir-4669, hsa-mir-4645, hsa-mir-4252, hsa-mir-3174, hsa-mir-5004, hsa-mir-9983, hsa-mir-12129, hsa-mir-7156,
hsa-mir-4736, hsa-mir-3914-1, hsa-mir-1269a, hsa-mir-12116, hsa-mir-3182, hsa-mir-3179-3, hsa-mir-4435-1, hsa-mir-4522, hsa-mir-378i, hsa-mir-4657, hsa-mir-4712, hsa-mir-378h, hsa-mir-8058, hsa-mir-4520-2, hsa-mir-3180-4, hsa-mir-3920, hsa-mir-370, hsa-let-7a-2, hsa-mir-153-1, hsa-mir-296, hsa-mir-2681, hsa-mir-3195, hsa-mir-548ap, hsa-mir-330, hsa-mir-4801,
hsa-mir-206, hsa-mir-7973-2, hsa-mir-4283-2, hsa-mir-3155b, hsa-mir-3183, hsa-mir-3202-1, hsa-mir-10400, hsa-mir-1207, hsa-mir-4266, hsa-mir-4437, hsa-mir-4311, hsa-mir-548a-2, hsa-mir-4429, hsa-mir-10525, hsa-mir-1247, hsa-mir-378c, hsa-mir-1229, hsa-mir-3085, hsa-mir-6724-3, hsa-mir-187, hsa-mir-6499, hsa-mir-511, hsa-mir-6872, hsa-mir-12130, hsa-mir-433,
hsa-mir-4291, hsa-mir-10399, hsa-mir-6724-2, hsa-mir-298, hsa-mir-4754, hsa-mir-6069, hsa-mir-4731, hsa-mir-6777, hsa-mir-3171, hsa-mir-98, hsa-mir-3065, hsa-mir-7160, hsa-mir-4685, hsa-mir-3972, hsa-mir-4660, hsa-mir-4497, hsa-mir-4290, hsa-mir-4443, hsa-mir-5694, hsa-mir-4284, hsa-mir-6808, hsa-mir-3130-1, hsa-mir-3913-2, hsa-mir-486-1, hsa-mir-125b-1,
hsa-mir-6132, hsa-mir-548av, hsa-mir-6516, hsa-mir-4710, hsa-mir-190b, hsa-mir-4536-1, hsa-mir-3197, hsa-mir-3934, hsa-mir-3670-4, hsa-mir-3180-3, hsa-mir-6510, hsa-mir-3167, hsa-mir-4265, hsa-mir-1245b, hsa-mir-6126

Level 2: binding at a promoter supported by high-throughput data (777):
hsa-mir-4540, hsa-mir-1243, hsa-mir-4782, hsa-mir-378a, hsa-mir-4763, hsa-mir-6783, hsa-mir-1539, hsa-mir-643, hsa-mir-103a-2, hsa-mir-4742, hsa-mir-574, hsa-mir-6829, hsa-mir-1290, hsa-mir-362, hsa-mir-4317, hsa-mir-6809, hsa-mir-4728, hsa-mir-1253, hsa-mir-1294, hsa-mir-4659a, hsa-mir-147b, hsa-mir-614, hsa-mir-579, hsa-mir-6874, hsa-mir-502,
hsa-mir-3179-1, hsa-mir-5691, hsa-mir-4764, hsa-mir-4800, hsa-mir-6741, hsa-mir-548k, hsa-mir-7853, hsa-mir-6075, hsa-mir-4779, hsa-mir-105-2, hsa-mir-3680-1, hsa-mir-6804, hsa-mir-593, hsa-mir-3912, hsa-mir-15a, hsa-mir-6889, hsa-mir-6769a, hsa-mir-8077, hsa-mir-4504, hsa-mir-4741, hsa-mir-4673, hsa-mir-128-1, hsa-mir-6780a, hsa-mir-559, hsa-mir-6791,
hsa-mir-4677, hsa-mir-4486, hsa-mir-1266, hsa-mir-378d-2, hsa-mir-4784, hsa-mir-5579, hsa-mir-6165, hsa-mir-5695, hsa-mir-3607, hsa-mir-548y, hsa-mir-1292, hsa-mir-449c, hsa-mir-26b, hsa-mir-3941, hsa-mir-6893, hsa-mir-4639, hsa-mir-636, hsa-mir-877, hsa-mir-320b-2, hsa-mir-641, hsa-mir-3942, hsa-mir-200a, hsa-mir-4646, hsa-mir-548al, hsa-mir-3684,
hsa-mir-7705, hsa-mir-4761, hsa-mir-141, hsa-mir-4680, hsa-mir-3189, hsa-mir-933, hsa-mir-31, hsa-mir-7855, hsa-mir-590, hsa-let-7i, hsa-mir-3139, hsa-let-7b, hsa-mir-7106, hsa-mir-3610, hsa-mir-32, hsa-mir-4802, hsa-mir-5688, hsa-mir-1224, hsa-mir-548ao, hsa-mir-640, hsa-mir-3133, hsa-mir-125b-2, hsa-mir-4788, hsa-mir-4695, hsa-mir-193a,
hsa-mir-103a-1, hsa-mir-3146, hsa-mir-4315-1, hsa-mir-30d, hsa-mir-1236, hsa-mir-1268b, hsa-mir-4292, hsa-let-7c, hsa-mir-761, hsa-mir-2861, hsa-mir-6819, hsa-mir-6780b, hsa-mir-1289-1, hsa-mir-3194, hsa-mir-2467, hsa-mir-7111, hsa-mir-6124, hsa-mir-6753, hsa-mir-212, hsa-mir-6878, hsa-mir-301a, hsa-mir-3136, hsa-mir-6837, hsa-mir-6512, hsa-mir-6771,
hsa-mir-3656, hsa-mir-7109, hsa-mir-4714, hsa-mir-22, hsa-mir-6812, hsa-mir-1909, hsa-mir-548at, hsa-mir-3199-2, hsa-mir-5572, hsa-mir-6734, hsa-mir-544b, hsa-mir-887, hsa-mir-4709, hsa-mir-1244-1, hsa-mir-6881, hsa-mir-7-2, hsa-mir-29b-2, hsa-mir-6857, hsa-mir-491, hsa-mir-7851, hsa-mir-625, hsa-mir-4499, hsa-mir-4470, hsa-mir-6802, hsa-mir-609,
hsa-mir-7843, hsa-mir-16-2, hsa-mir-429, hsa-mir-6775, hsa-mir-4642, hsa-mir-3691, hsa-mir-580, hsa-mir-1252, hsa-mir-621, hsa-mir-15b, hsa-mir-3120, hsa-mir-3192, hsa-mir-4326, hsa-mir-4999, hsa-mir-3680-2, hsa-mir-1282, hsa-mir-4323, hsa-mir-630, hsa-mir-8064, hsa-mir-326, hsa-mir-4436b-2, hsa-mir-4447, hsa-mir-6717, hsa-mir-6738, hsa-mir-3158-1,
hsa-mir-5000, hsa-mir-6793, hsa-mir-1231, hsa-mir-6758, hsa-mir-6762, hsa-mir-664b, hsa-mir-4525, hsa-mir-4668, hsa-mir-567, hsa-mir-548n, hsa-mir-4745, hsa-mir-30e, hsa-mir-1183, hsa-mir-4781, hsa-mir-6513, hsa-mir-449a, hsa-mir-6823, hsa-mir-4753, hsa-mir-499a, hsa-mir-939, hsa-mir-6515, hsa-mir-2110, hsa-mir-4786, hsa-mir-3978, hsa-mir-1306,
hsa-mir-3138, hsa-mir-4653, hsa-mir-3140, hsa-mir-6084, hsa-mir-562, hsa-mir-3157, hsa-mir-938, hsa-mir-4519, hsa-mir-6825, hsa-mir-6800, hsa-mir-6754, hsa-mir-3651, hsa-mir-365b, hsa-mir-501, hsa-mir-4449, hsa-let-7d, hsa-mir-591, hsa-mir-3692, hsa-mir-4637, hsa-mir-5191, hsa-mir-632, hsa-mir-628, hsa-mir-4655, hsa-mir-1180, hsa-mir-767,
hsa-mir-548o-2, hsa-mir-7-3, hsa-mir-4698, hsa-mir-4632, hsa-mir-96, hsa-mir-182, hsa-mir-548p, hsa-mir-16-1, hsa-mir-6748, hsa-mir-6863, hsa-mir-6125, hsa-mir-6826, hsa-mir-1227, hsa-mir-3121, hsa-mir-183, hsa-mir-4635, hsa-mir-4730, hsa-mir-4444-1, hsa-mir-7110, hsa-mir-548f-1, hsa-mir-941-5, hsa-mir-4707, hsa-mir-561, hsa-mir-3115, hsa-mir-188,
hsa-mir-3619, hsa-mir-3658, hsa-mir-4308, hsa-mir-3921, hsa-mir-4321, hsa-mir-885, hsa-mir-874, hsa-mir-6508, hsa-mir-578, hsa-mir-6768, hsa-mir-3939, hsa-mir-4281, hsa-mir-5089, hsa-mir-1203, hsa-mir-6816, hsa-mir-600, hsa-mir-548s, hsa-mir-6839, hsa-mir-4285, hsa-mir-7114, hsa-mir-626, hsa-mir-658, hsa-mir-4654, hsa-mir-6750, hsa-mir-6844,
hsa-mir-6740, hsa-mir-6806, hsa-mir-3181, hsa-mir-6827, hsa-mir-6511a-1, hsa-mir-4664, hsa-mir-6859-1, hsa-mir-937, hsa-mir-6832, hsa-mir-1281, hsa-mir-4672, hsa-mir-7976, hsa-mir-320a, hsa-mir-484, hsa-mir-551b, hsa-mir-6729, hsa-mir-5009, hsa-mir-6721, hsa-mir-5194, hsa-mir-33a, hsa-mir-6868, hsa-mir-3161, hsa-mir-1258, hsa-mir-4439, hsa-mir-5586,
hsa-mir-4434, hsa-mir-564, hsa-mir-548h-1, hsa-mir-6849, hsa-mir-95, hsa-mir-2277, hsa-mir-4787, hsa-mir-6081, hsa-mir-135b, hsa-mir-601, hsa-mir-6749, hsa-mir-1914, hsa-mir-99a, hsa-mir-4727, hsa-mir-4687, hsa-mir-548f-2, hsa-mir-577, hsa-mir-1181, hsa-mir-7161, hsa-mir-101-1, hsa-mir-648, hsa-mir-6759, hsa-mir-4306, hsa-mir-6871, hsa-mir-5003,
hsa-mir-6850, hsa-mir-3176, hsa-mir-3178, hsa-mir-1255b-2, hsa-mir-3127, hsa-mir-6838, hsa-mir-3163, hsa-mir-4729, hsa-mir-5581, hsa-mir-148b, hsa-mir-4795, hsa-mir-148a, hsa-mir-3165, hsa-mir-5092, hsa-mir-138-1, hsa-mir-3662, hsa-mir-129-1, hsa-mir-623, hsa-mir-3909, hsa-mir-4500, hsa-mir-4315-2, hsa-mir-4473, hsa-mir-4676, hsa-mir-3155a, hsa-mir-583,
hsa-mir-5091, hsa-mir-941-4, hsa-mir-3616, hsa-mir-6778, hsa-mir-603, hsa-mir-1226, hsa-mir-6856, hsa-mir-589, hsa-mir-1278, hsa-mir-6747, hsa-let-7a-3, hsa-let-7a-1, hsa-mir-3193, hsa-mir-1322, hsa-mir-766, hsa-mir-6070, hsa-mir-4771-2, hsa-mir-550a-1, hsa-mir-4312, hsa-mir-6790, hsa-mir-7704, hsa-mir-940, hsa-mir-3614, hsa-mir-6792, hsa-mir-611,
hsa-mir-200b, hsa-mir-7152, hsa-mir-202, hsa-mir-4748, hsa-mir-449b, hsa-mir-4768, hsa-mir-4641, hsa-mir-548b, hsa-mir-4688, hsa-mir-1305, hsa-mir-6831, hsa-mir-671, hsa-mir-581, hsa-mir-29c, hsa-mir-503, hsa-mir-4762, hsa-mir-582, hsa-mir-6742, hsa-mir-106b, hsa-mir-30a, hsa-mir-647, hsa-mir-4633, hsa-mir-3666, hsa-mir-6847, hsa-mir-5010,
hsa-mir-3620, hsa-mir-7706, hsa-mir-6870, hsa-mir-6877, hsa-mir-554, hsa-mir-1250, hsa-mir-3916, hsa-mir-7150, hsa-mir-4304, hsa-mir-6814, hsa-mir-450a-2, hsa-mir-4485, hsa-mir-556, hsa-mir-125a, hsa-mir-6852, hsa-mir-6840, hsa-mir-1238, hsa-mir-3922, hsa-mir-6869, hsa-mir-101-2, hsa-mir-6511b-2, hsa-mir-3960, hsa-mir-3162, hsa-mir-676, hsa-mir-4512,
hsa-mir-378g, hsa-mir-5682, hsa-mir-1289-2, hsa-mir-6862-1, hsa-mir-6866, hsa-mir-5192, hsa-mir-1273g, hsa-mir-3652, hsa-mir-4803, hsa-mir-566, hsa-mir-4721, hsa-mir-4749, hsa-mir-3646, hsa-mir-3164, hsa-mir-6505, hsa-mir-1273d, hsa-mir-6732, hsa-mir-4724, hsa-mir-3200, hsa-mir-4440, hsa-mir-548c, hsa-mir-7844, hsa-mir-659, hsa-mir-1343, hsa-mir-4681,
hsa-mir-762, hsa-mir-500b, hsa-mir-6818, hsa-mir-25, hsa-mir-1271, hsa-mir-6751, hsa-mir-6853, hsa-mir-6807, hsa-mir-4517, hsa-mir-4804, hsa-mir-4441, hsa-mir-6846, hsa-mir-6828, hsa-mir-7978, hsa-mir-6811, hsa-mir-26a-1, hsa-mir-3609, hsa-mir-107, hsa-mir-4474, hsa-mir-3938, hsa-mir-211, hsa-mir-339, hsa-mir-4476, hsa-mir-488, hsa-mir-3605,
hsa-mir-4452, hsa-mir-1256, hsa-mir-6876, hsa-mir-6133, hsa-mir-3618, hsa-mir-8082, hsa-mir-8073, hsa-mir-375, hsa-mir-4690, hsa-mir-6766, hsa-mir-619, hsa-mir-6892, hsa-mir-7-1, hsa-mir-24-1, hsa-mir-644a, hsa-mir-6779, hsa-mir-6854, hsa-mir-4658, hsa-mir-6755, hsa-mir-1199, hsa-mir-548aa-2, hsa-mir-638, hsa-mir-3137, hsa-mir-8057, hsa-mir-425,
hsa-mir-3151, hsa-mir-1255a, hsa-mir-612, hsa-mir-6743, hsa-mir-3126, hsa-mir-8072, hsa-mir-558, hsa-mir-548f-3, hsa-mir-1291, hsa-mir-6882, hsa-mir-1273f, hsa-mir-1276, hsa-mir-139, hsa-mir-6861, hsa-mir-4777, hsa-mir-4427, hsa-mir-4459, hsa-mir-941-1, hsa-mir-200c, hsa-mir-3122, hsa-mir-6502, hsa-mir-5582, hsa-mir-624, hsa-mir-3125, hsa-mir-3671,
hsa-mir-1248, hsa-mir-555, hsa-mir-3611, hsa-mir-1270, hsa-mir-4666a, hsa-mir-5587, hsa-mir-652, hsa-mir-941-3, hsa-mir-6888, hsa-mir-4422, hsa-mir-4733, hsa-mir-3116-1, hsa-mir-3973, hsa-mir-4436b-1, hsa-mir-1307, hsa-mir-4448, hsa-mir-6885, hsa-mir-3064, hsa-mir-4480, hsa-mir-542, hsa-mir-1913, hsa-mir-922, hsa-mir-203a, hsa-mir-365a, hsa-mir-500a,
hsa-mir-532, hsa-mir-3119-2, hsa-mir-5096, hsa-mir-3150a, hsa-mir-6845, hsa-mir-6873, hsa-mir-193b, hsa-let-7e, hsa-mir-548ac, hsa-mir-4775, hsa-mir-548a-3, hsa-mir-5687, hsa-mir-8055, hsa-mir-4479, hsa-mir-4482, hsa-mir-6855, hsa-mir-4738, hsa-mir-604, hsa-mir-4744, hsa-mir-548aw, hsa-mir-6774, hsa-mir-6073, hsa-mir-2278, hsa-mir-340, hsa-mir-4523,
hsa-mir-6789, hsa-mir-6767, hsa-mir-3936, hsa-mir-4438, hsa-mir-1284, hsa-mir-548ar, hsa-mir-4647, hsa-mir-4774, hsa-mir-664a, hsa-mir-4467, hsa-mir-210, hsa-mir-4725, hsa-mir-1273c, hsa-mir-6799, hsa-mir-424, hsa-mir-5585, hsa-mir-7641-2, hsa-mir-4320, hsa-mir-2276, hsa-mir-1277, hsa-mir-1285-1, hsa-mir-6879, hsa-mir-4263, hsa-mir-576, hsa-mir-28,
hsa-mir-218-1, hsa-mir-4723, hsa-mir-3621, hsa-mir-6862-2, hsa-mir-27b, hsa-mir-1302-11, hsa-mir-4797, hsa-mir-3615, hsa-mir-4259, hsa-mir-196a-1, hsa-mir-1200, hsa-mir-660, hsa-mir-637, hsa-mir-23b, hsa-mir-4511, hsa-mir-592, hsa-mir-8066, hsa-mir-607, hsa-mir-765, hsa-mir-6803, hsa-mir-1537, hsa-mir-191, hsa-mir-3135a, hsa-mir-6836, hsa-mir-3917,
hsa-mir-3128, hsa-mir-5008, hsa-mir-634, hsa-mir-30c-2, hsa-mir-6867, hsa-mir-450b, hsa-mir-140, hsa-mir-6859-3, hsa-mir-450a-1, hsa-mir-5047, hsa-mir-5094, hsa-mir-1908, hsa-mir-93, hsa-mir-132, hsa-mir-6842, hsa-mir-4458, hsa-mir-1179, hsa-mir-6773, hsa-mir-3144, hsa-mir-4798, hsa-mir-152, hsa-mir-4428, hsa-let-7g, hsa-mir-5001, hsa-mir-1237,
hsa-mir-6511b-1, hsa-mir-635, hsa-mir-1204, hsa-mir-4663, hsa-mir-941-2, hsa-mir-2355, hsa-mir-4785, hsa-mir-3659, hsa-mir-1296, hsa-mir-608, hsa-mir-2909, hsa-mir-551a, hsa-mir-3935, hsa-mir-6834, hsa-mir-30c-1, hsa-mir-6822, hsa-mir-335, hsa-mir-4799, hsa-mir-4720, hsa-mir-921, hsa-mir-3173, hsa-mir-6858, hsa-mir-3177, hsa-mir-4453, hsa-mir-7107,
hsa-mir-6735, hsa-mir-6509, hsa-mir-5006, hsa-mir-1302-5, hsa-mir-3654, hsa-mir-4469, hsa-mir-569, hsa-mir-3677, hsa-mir-6506, hsa-mir-5095, hsa-mir-4515, hsa-mir-4700, hsa-mir-6770-1, hsa-mir-4750, hsa-mir-1302-4, hsa-mir-4457, hsa-mir-3170, hsa-mir-5090, hsa-mir-6797, hsa-mir-4671, hsa-mir-8085, hsa-mir-6848, hsa-mir-1304, hsa-mir-9-3, hsa-mir-1825,
hsa-mir-4451, hsa-mir-4651, hsa-mir-550a-3, hsa-mir-6810, hsa-mir-149, hsa-mir-4520-1, hsa-mir-6781, hsa-mir-8086, hsa-mir-151a, hsa-mir-6772, hsa-mir-3657, hsa-mir-5706, hsa-mir-1910, hsa-mir-5088, hsa-mir-744, hsa-mir-345, hsa-mir-1182, hsa-mir-6824, hsa-mir-548e, hsa-mir-4274, hsa-mir-6865, hsa-mir-6739, hsa-mir-6801, hsa-mir-1254-1, hsa-mir-3653,
hsa-mir-4701, hsa-mir-6746, hsa-mir-3613, hsa-mir-1273h, hsa-mir-943, hsa-mir-4287, hsa-mir-6727, hsa-mir-4461, hsa-mir-30b, hsa-mir-552, hsa-mir-586, hsa-mir-8075, hsa-mir-550a-2, hsa-mir-6864, hsa-mir-6079, hsa-mir-26a-2, hsa-mir-6514, hsa-let-7f-1, hsa-mir-4644, hsa-mir-219a-2, hsa-mir-3914-2, hsa-mir-3179-4, hsa-mir-548d-1, hsa-mir-3944, hsa-mir-6880,
hsa-mir-6763, hsa-mir-4535, hsa-mir-6770-3, hsa-mir-454, hsa-mir-105-1, hsa-mir-6761, hsa-mir-3132, hsa-mir-6830, hsa-mir-99b, hsa-mir-6794, hsa-mir-4747, hsa-mir-708, hsa-mir-4498, hsa-mir-4755, hsa-mir-6728, hsa-mir-6776, hsa-mir-4424, hsa-mir-3198-2, hsa-mir-1293, hsa-mir-7974, hsa-mir-620, hsa-mir-6719, hsa-mir-4640, hsa-mir-4751, hsa-mir-3153,
hsa-mir-4758, hsa-mir-4310
